Cell type: Monocyte-derived tumor-associated macrophage(Mo-TAM), Brain, Glioblastoma
Species: Mus musculus
Database: CellMarker 2.0
Papers: Single-cell profiling of myeloid cells in glioblastoma across species and disease stage reveals macrophage competition and specialization. Nature neuroscience 2021 (PMID 33782623)
Tissue: Brain
Condition: Glioblastoma

Marker genes (3):
- Itga4 (integrin alpha 4): experiment (PMID 33782623)
- Cd44 (CD44 antigen): experiment (PMID 33782623)
- Cd9 (CD9 antigen): experiment (PMID 33782623)
